# Subependymoma

Organism: Homo sapiens
Source: Enrichr library Rare Diseases GeneRIF ARCHS4 Predictions
Set type: genes associated with a disease
Resource: https://www.ncbi.nlm.nih.gov/gene/about-generif

Genes (200):
ARHGEF4, DNAJB2, DSCAML1, SERINC1, SPARC, ACAP3, DAAM2, PMP2, KIF3C, PTPRS, MAPK8IP1, EPAS1, GRIA4, MRAS, NFASC, GDI1, NDFIP1, PCDHGC3, KCNJ10, ATP9A, DCLK1, NDST1, PACS2, LAMB2, DIP2C,
LRP4, GPC1, SCN4B, PTPRZ1, SORT1, APLNR, ATN1, RBFOX2, SCRN1, KIDINS220, SCD5, SCARB2, PTPRD, ARHGAP35, PKD1, SHC3, GPRC5B, NRCAM, PLXNB1, DYNC1H1, SPIRE1, PDGFRA, DCHS1, CSPG5, AGAP1,
NF1, CEP170, GTF2IP4, RUSC2, RTN4, ATP1B2, ZNF704, KIF1A, CTIF, B3GAT1, FAM168A, SPTAN1, MTSS2, MVB12B, MACF1, GNAO1, NCAM1, KCNQ3, EPB41L1, GRIA2, TOM1L2, PCDHGB7, MLC1, MTURN, GPM6B,
ADCYAP1R1, RAP2A, MAP2, CTNNA1, CTNND2, DST, DKK3, CORO2B, SPTBN1, TNS2, DNAAF9, PFN2, CADM3, GRIA3, SLC6A1, AMER2, SLC1A2, DAB2IP, SLC1A3, TRIO, S100B, CLIP2, SGCB, ADAM9, ADORA1,
ARNT2, ZCCHC24, PAFAH1B1, BACE1, SPAG9, MAP1A, ARHGEF17, APP, CTNND1, HERC2P2, THRA, FEZ1, FMNL2, USP22, DPYSL2, OLFM2, PHLDB1, ABCA2, NDRG2, ZBTB47, EXOC6B, PJA2, KIF1B, TRIL, HIPK2,
EPN2, CDC42BPB, TNS1, MAOB, SASH1, SDC3, ADD1, SEPTIN11, CLIP3, MAP4K4, ADGRB2, WDFY3, DCLK2, QKI, NACC2, DTNA, ANK2, MTCL2, MRC2, GABBR1, LRIG1, PSD2, TIMP2, FXYD6, MPDZ,
CNOT12, SYT11, NFIX, MAPT, TRIM2, PLXNA2, NRBP2, ARHGAP21, NCAN, ABAT, DDR1, CLASP2, BMPR2, CAMSAP2, CADM4, PLXNB3, RABGAP1, ATP2B4, PLEKHB1, DOCK1, HTRA1, FGF1, LRP1, GFAP, NLGN3,
TRIM9, C14orf132, MEGF8, CDC42EP4, NLGN2, NRXN2, ATP1A2, NUDT3, SPARCL1, SCARA3, MPRIP, MAP4, SECISBP2L, KAZN, ABCA3, ZHX3, COL16A1, LTBP3, SORBS1, APC, TMOD2, PLXNA4, GRIK3, LIFR, DYNC1LI2
